Organism: Homo sapiens
Source: miEAA, GO Annotations indirect mature

microRNAs (842):
hsa-miR-4283, hsa-miR-4694-5p, hsa-miR-3180-5p, hsa-miR-511-3p, hsa-miR-505-3p, hsa-miR-421, hsa-miR-491-5p, hsa-miR-5192, hsa-miR-548at-3p, hsa-miR-202-3p, hsa-miR-4763-3p, hsa-miR-6085, hsa-miR-6504-3p, hsa-miR-519e-3p, hsa-miR-574-5p, hsa-miR-124-3p, hsa-miR-6516-5p, hsa-miR-3135b, hsa-miR-6829-3p, hsa-miR-1273h-3p, hsa-miR-8070, hsa-miR-874-3p, hsa-miR-5002-3p, hsa-miR-6755-5p, hsa-miR-582-5p,
hsa-miR-10a-3p, hsa-miR-3619-5p, hsa-miR-4793-3p, hsa-miR-4650-3p, hsa-miR-424-5p, hsa-miR-20a-3p, hsa-miR-4722-5p, hsa-miR-6819-3p, hsa-miR-202-5p, hsa-miR-3194-5p, hsa-miR-184, hsa-miR-6831-5p, hsa-miR-30c-2-3p, hsa-miR-6754-5p, hsa-miR-5582-5p, hsa-miR-6787-3p, hsa-miR-891a-3p, hsa-miR-609, hsa-miR-6886-3p, hsa-miR-211-5p, hsa-miR-4276, hsa-miR-5585-3p, hsa-miR-6867-5p, hsa-miR-4736, hsa-miR-148a-5p,
hsa-miR-299-3p, hsa-miR-448, hsa-miR-4436b-5p, hsa-miR-660-3p, hsa-miR-4646-3p, hsa-miR-4439, hsa-miR-122b-5p, hsa-miR-374c-5p, hsa-miR-517c-3p, hsa-miR-3922-5p, hsa-miR-4294, hsa-miR-4719, hsa-miR-877-3p, hsa-miR-4641, hsa-miR-153-3p, hsa-miR-4260, hsa-miR-1250-3p, hsa-miR-6870-5p, hsa-miR-6512-3p, hsa-miR-4741, hsa-miR-3689a-3p, hsa-miR-6803-5p, hsa-miR-92b-3p, hsa-miR-548ap-3p, hsa-miR-149-5p,
hsa-miR-3189-3p, hsa-miR-3139, hsa-miR-297, hsa-miR-5008-5p, hsa-miR-3929, hsa-miR-520g-3p, hsa-miR-4423-3p, hsa-miR-3689c, hsa-miR-6890-3p, hsa-miR-4287, hsa-miR-301b-3p, hsa-miR-6835-5p, hsa-miR-6778-5p, hsa-miR-1207-5p, hsa-let-7e-5p, hsa-miR-4269, hsa-miR-4505, hsa-miR-3120-5p, hsa-miR-4712-3p, hsa-miR-943, hsa-miR-3202, hsa-miR-7106-3p, hsa-miR-4793-5p, hsa-miR-28-5p, hsa-miR-8055,
hsa-miR-1321, hsa-miR-708-5p, hsa-miR-548f-5p, hsa-miR-3622a-5p, hsa-miR-6808-5p, hsa-miR-8072, hsa-miR-541-5p, hsa-miR-4649-5p, hsa-miR-3124-3p, hsa-miR-148a-3p, hsa-let-7c-5p, hsa-miR-3151-3p, hsa-let-7f-5p, hsa-miR-526b-5p, hsa-miR-3162-5p, hsa-miR-6823-5p, hsa-miR-3915, hsa-miR-200b-3p, hsa-miR-4317, hsa-miR-548h-3p, hsa-let-7b-5p, hsa-miR-4723-5p, hsa-miR-221-3p, hsa-miR-4707-5p, hsa-miR-8082,
hsa-miR-4746-3p, hsa-miR-6741-5p, hsa-miR-3924, hsa-miR-5581-5p, hsa-miR-4433a-5p, hsa-miR-6818-3p, hsa-miR-4309, hsa-miR-548ay-3p, hsa-miR-1-3p, hsa-miR-4704-3p, hsa-miR-4658, hsa-miR-7703, hsa-miR-19a-3p, hsa-miR-5001-5p, hsa-miR-132-3p, hsa-miR-19b-3p, hsa-miR-3925-3p, hsa-miR-4517, hsa-miR-548as-3p, hsa-miR-3196, hsa-let-7g-5p, hsa-miR-6895-3p, hsa-miR-15a-5p, hsa-miR-3198, hsa-miR-6744-3p,
hsa-miR-151a-3p, hsa-miR-3926, hsa-miR-3121-5p, hsa-miR-640, hsa-miR-190a-3p, hsa-miR-4705, hsa-miR-4716-3p, hsa-miR-192-5p, hsa-miR-92a-3p, hsa-miR-181a-5p, hsa-miR-144-3p, hsa-miR-7110-5p, hsa-miR-1228-5p, hsa-miR-5186, hsa-miR-7852-3p, hsa-miR-1470, hsa-miR-4537, hsa-miR-1245b-5p, hsa-miR-143-5p, hsa-miR-1260b, hsa-miR-4296, hsa-miR-2276-3p, hsa-miR-342-3p, hsa-miR-34b-5p, hsa-miR-103a-3p,
hsa-miR-3160-3p, hsa-miR-548aw, hsa-miR-5088-3p, hsa-miR-5088-5p, hsa-miR-17-3p, hsa-miR-3175, hsa-miR-497-5p, hsa-miR-6077, hsa-miR-381-3p, hsa-miR-18a-5p, hsa-miR-1915-5p, hsa-miR-568, hsa-miR-2682-5p, hsa-miR-125a-3p, hsa-miR-4757-5p, hsa-miR-6791-3p, hsa-miR-3672, hsa-miR-665, hsa-miR-4273, hsa-miR-4729, hsa-miR-488-3p, hsa-miR-6731-5p, hsa-miR-6720-5p, hsa-miR-6838-5p, hsa-miR-1343-5p,
hsa-miR-328-3p, hsa-miR-6802-3p, hsa-miR-3927-5p, hsa-miR-6797-5p, hsa-miR-4524a-3p, hsa-miR-199a-3p, hsa-miR-2467-5p, hsa-miR-6829-5p, hsa-miR-5586-3p, hsa-miR-3689b-3p, hsa-miR-6756-3p, hsa-miR-4728-5p, hsa-miR-6794-5p, hsa-miR-589-5p, hsa-miR-379-3p, hsa-miR-1285-5p, hsa-miR-6763-5p, hsa-miR-515-5p, hsa-miR-146b-5p, hsa-miR-215-5p, hsa-miR-6507-5p, hsa-miR-30a-5p, hsa-miR-124-5p, hsa-miR-4469, hsa-miR-3692-5p,
hsa-miR-495-5p, hsa-miR-29c-3p, hsa-miR-1249-5p, hsa-miR-363-3p, hsa-miR-3662, hsa-miR-6815-5p, hsa-miR-6845-3p, hsa-miR-5197-3p, hsa-miR-4747-5p, hsa-miR-4676-5p, hsa-miR-4638-3p, hsa-miR-27b-3p, hsa-miR-8079, hsa-miR-33a-3p, hsa-miR-4731-5p, hsa-miR-208a-5p, hsa-miR-519c-3p, hsa-miR-2116-5p, hsa-miR-214-3p, hsa-miR-766-5p, hsa-miR-122-5p, hsa-miR-6501-3p, hsa-miR-761, hsa-miR-3180, hsa-miR-6722-3p,
hsa-miR-510-3p, hsa-miR-3132, hsa-miR-15b-5p, hsa-miR-2681-5p, hsa-miR-6786-5p, hsa-miR-548z, hsa-miR-141-5p, hsa-miR-4524a-5p, hsa-miR-1914-5p, hsa-miR-485-3p, hsa-miR-4312, hsa-miR-8052, hsa-miR-6735-5p, hsa-miR-5590-5p, hsa-miR-367-3p, hsa-miR-873-3p, hsa-miR-6746-3p, hsa-miR-641, hsa-miR-593-3p, hsa-miR-656-5p, hsa-miR-653-3p, hsa-miR-19a-5p, hsa-miR-3125, hsa-miR-8063, hsa-miR-6083,
hsa-miR-642a-5p, hsa-miR-586, hsa-miR-4697-5p, hsa-miR-6843-3p, hsa-miR-6840-3p, hsa-miR-1283, hsa-miR-4726-3p, hsa-miR-1825, hsa-miR-3065-3p, hsa-miR-4430, hsa-miR-125b-5p, hsa-miR-4761-5p, hsa-miR-548aj-5p, hsa-miR-4477b, hsa-miR-764, hsa-miR-885-3p, hsa-miR-3934-5p, hsa-miR-552-3p, hsa-miR-16-5p, hsa-miR-6801-5p, hsa-miR-3136-5p, hsa-miR-4645-3p, hsa-miR-338-5p, hsa-miR-3074-3p, hsa-miR-513b-5p,
hsa-miR-15b-3p, hsa-miR-6809-5p, hsa-miR-223-5p, hsa-miR-4776-3p, hsa-miR-378j, hsa-miR-1233-5p, hsa-miR-326, hsa-miR-6817-5p, hsa-miR-4692, hsa-miR-498-5p, hsa-miR-1976, hsa-miR-19b-2-5p, hsa-miR-4722-3p, hsa-miR-4762-3p, hsa-miR-6832-3p, hsa-miR-6805-5p, hsa-miR-5693, hsa-miR-3665, hsa-let-7a-2-3p, hsa-miR-504-3p, hsa-miR-548t-3p, hsa-miR-4481, hsa-miR-4659a-5p, hsa-miR-103a-2-5p, hsa-miR-149-3p,
hsa-miR-938, hsa-miR-6503-5p, hsa-miR-5703, hsa-miR-4721, hsa-miR-6880-5p, hsa-miR-29a-5p, hsa-miR-655-3p, hsa-miR-125b-2-3p, hsa-miR-302d-5p, hsa-miR-5196-5p, hsa-miR-1909-3p, hsa-miR-143-3p, hsa-miR-4533, hsa-miR-5195-5p, hsa-miR-339-5p, hsa-miR-377-3p, hsa-miR-3960, hsa-miR-194-3p, hsa-miR-25-3p, hsa-miR-4467, hsa-miR-3927-3p, hsa-miR-4458, hsa-miR-508-5p, hsa-miR-185-3p, hsa-miR-32-5p,
hsa-miR-7162-3p, hsa-miR-486-3p, hsa-miR-423-3p, hsa-miR-1587, hsa-miR-4691-5p, hsa-miR-6847-3p, hsa-miR-432-5p, hsa-miR-3692-3p, hsa-miR-6859-5p, hsa-miR-19b-1-5p, hsa-miR-4666a-3p, hsa-miR-4733-5p, hsa-miR-375-3p, hsa-miR-5683, hsa-miR-501-3p, hsa-miR-3690, hsa-miR-4448, hsa-miR-765, hsa-miR-3620-5p, hsa-miR-3155b, hsa-miR-301a-3p, hsa-miR-1298-5p, hsa-miR-6888-3p, hsa-miR-6736-3p, hsa-miR-4687-5p,
hsa-miR-155-3p, hsa-miR-4252, hsa-miR-29a-3p, hsa-miR-5695, hsa-miR-548x-5p, hsa-miR-3116, hsa-miR-4536-3p, hsa-miR-6887-3p, hsa-miR-6884-3p, hsa-miR-527, hsa-miR-20a-5p, hsa-miR-6879-5p, hsa-miR-6825-5p, hsa-miR-3691-3p, hsa-miR-4472, hsa-miR-3934-3p, hsa-miR-145-5p, hsa-miR-5002-5p, hsa-miR-5584-3p, hsa-miR-513a-5p, hsa-miR-302b-5p, hsa-miR-3192-3p, hsa-miR-3668, hsa-miR-935, hsa-miR-7111-3p,
hsa-miR-6865-5p, hsa-miR-4433b-5p, hsa-miR-4772-3p, hsa-miR-4313, hsa-miR-6509-3p, hsa-miR-21-5p, hsa-miR-525-5p, hsa-miR-22-5p, hsa-miR-506-5p, hsa-miR-216a-5p, hsa-miR-374a-5p, hsa-miR-6826-5p, hsa-miR-6756-5p, hsa-miR-4325, hsa-miR-6883-5p, hsa-miR-3180-3p, hsa-miR-4758-5p, hsa-miR-4446-3p, hsa-miR-4689, hsa-miR-539-5p, hsa-miR-208b-5p, hsa-miR-218-5p, hsa-miR-4740-3p, hsa-miR-133a-3p, hsa-miR-3190-5p,
hsa-miR-1247-3p, hsa-miR-17-5p, hsa-miR-6729-5p, hsa-miR-4500, hsa-miR-4492, hsa-miR-3185, hsa-miR-6734-3p, hsa-miR-195-5p, hsa-miR-4769-3p, hsa-miR-4265, hsa-miR-3616-3p, hsa-miR-6747-3p, hsa-miR-133a-5p, hsa-miR-1307-3p, hsa-miR-1285-3p, hsa-miR-6836-3p, hsa-miR-4745-5p, hsa-miR-136-5p, hsa-miR-548v, hsa-miR-648, hsa-miR-1224-5p, hsa-miR-6499-3p, hsa-miR-3157-5p, hsa-miR-612, hsa-miR-18a-3p,
hsa-miR-185-5p, hsa-miR-3129-5p, hsa-miR-3976, hsa-miR-4804-5p, hsa-miR-4694-3p, hsa-miR-27a-5p, hsa-miR-6848-5p, hsa-miR-377-5p, hsa-miR-1289, hsa-miR-3666, hsa-miR-518a-5p, hsa-miR-197-5p, hsa-miR-1910-3p, hsa-miR-7113-5p, hsa-miR-6822-5p, hsa-miR-3667-3p, hsa-miR-4284, hsa-miR-18b-3p, hsa-miR-6878-5p, hsa-miR-4496, hsa-miR-3670, hsa-miR-7843-5p, hsa-miR-744-5p, hsa-miR-6751-5p, hsa-miR-10a-5p,
hsa-miR-200c-3p, hsa-miR-6747-5p, hsa-miR-140-5p, hsa-miR-6764-5p, hsa-miR-206, hsa-miR-561-3p, hsa-miR-4687-3p, hsa-miR-944, hsa-miR-146a-5p, hsa-miR-4756-5p, hsa-miR-199b-5p, hsa-miR-532-3p, hsa-miR-4797-5p, hsa-miR-517b-3p, hsa-miR-10b-5p, hsa-miR-4713-5p, hsa-miR-6088, hsa-miR-6752-5p, hsa-miR-658, hsa-miR-4499, hsa-miR-875-3p, hsa-miR-7155-3p, hsa-miR-6864-3p, hsa-miR-3120-3p, hsa-miR-519a-3p,
hsa-miR-4531, hsa-miR-507, hsa-miR-4659b-5p, hsa-miR-4516, hsa-miR-490-3p, hsa-miR-152-3p, hsa-miR-429, hsa-miR-4708-3p, hsa-miR-3145-5p, hsa-miR-542-3p, hsa-miR-3678-3p, hsa-miR-3187-5p, hsa-miR-5699-3p, hsa-miR-7-5p, hsa-miR-409-3p, hsa-miR-1264, hsa-miR-26b-5p, hsa-miR-1229-3p, hsa-miR-136-3p, hsa-miR-192-3p, hsa-let-7i-5p, hsa-miR-515-3p, hsa-miR-4681, hsa-miR-137-3p, hsa-miR-9500,
hsa-miR-411-3p, hsa-miR-1304-3p, hsa-miR-3916, hsa-miR-6888-5p, hsa-miR-548s, hsa-miR-520h, hsa-miR-6514-5p, hsa-miR-6807-3p, hsa-miR-4749-5p, hsa-miR-6782-3p, hsa-miR-3652, hsa-miR-4795-5p, hsa-miR-4528, hsa-miR-142-3p, hsa-miR-3150b-3p, hsa-miR-4258, hsa-miR-140-3p, hsa-miR-1227-5p, hsa-miR-6839-5p, hsa-miR-6876-5p, hsa-miR-6762-3p, hsa-miR-575, hsa-miR-2116-3p, hsa-miR-519d-3p, hsa-miR-130b-3p,
hsa-miR-4695-3p, hsa-miR-4282, hsa-miR-4534, hsa-miR-6812-3p, hsa-miR-205-5p, hsa-miR-212-3p, hsa-miR-7113-3p, hsa-miR-6813-3p, hsa-miR-1245a, hsa-miR-6816-5p, hsa-miR-6785-5p, hsa-miR-196b-5p, hsa-miR-5584-5p, hsa-miR-454-5p, hsa-miR-5701, hsa-miR-5787, hsa-miR-519b-3p, hsa-miR-33b-3p, hsa-miR-6799-5p, hsa-miR-148b-3p, hsa-miR-25-5p, hsa-miR-766-3p, hsa-miR-93-3p, hsa-miR-6715b-5p, hsa-miR-106b-5p,
hsa-miR-6780a-3p, hsa-miR-6787-5p, hsa-miR-6849-3p, hsa-miR-34c-5p, hsa-miR-5580-3p, hsa-miR-3682-3p, hsa-miR-6813-5p, hsa-miR-4455, hsa-miR-548d-3p, hsa-miR-6511a-5p, hsa-miR-6868-3p, hsa-miR-92a-2-5p, hsa-miR-3685, hsa-miR-449b-3p, hsa-miR-1287-5p, hsa-miR-484, hsa-miR-376b-3p, hsa-miR-762, hsa-miR-544b, hsa-miR-4738-5p, hsa-miR-939-3p, hsa-miR-4770, hsa-miR-4488, hsa-miR-4632-5p, hsa-miR-6131,
hsa-miR-340-5p, hsa-miR-647, hsa-miR-573, hsa-miR-3150a-3p, hsa-miR-663a, hsa-miR-6837-5p, hsa-miR-222-5p, hsa-miR-193b-3p, hsa-miR-4498, hsa-miR-544a, hsa-miR-6784-3p, hsa-miR-3142, hsa-miR-196a-3p, hsa-miR-548ax, hsa-miR-5193, hsa-miR-4433a-3p, hsa-miR-2115-5p, hsa-miR-3973, hsa-miR-6739-3p, hsa-miR-5586-5p, hsa-miR-7702, hsa-miR-155-5p, hsa-miR-4656, hsa-miR-4773, hsa-miR-4489,
hsa-miR-940, hsa-miR-4270, hsa-miR-942-3p, hsa-miR-4685-5p, hsa-miR-5571-5p, hsa-miR-382-5p, hsa-miR-548ac, hsa-miR-6721-5p, hsa-miR-1247-5p, hsa-miR-29b-3p, hsa-miR-646, hsa-miR-454-3p, hsa-miR-4634, hsa-miR-6844, hsa-miR-30c-1-3p, hsa-miR-759, hsa-miR-6855-3p, hsa-miR-939-5p, hsa-miR-4685-3p, hsa-miR-3914, hsa-miR-133b, hsa-miR-760, hsa-miR-3177-5p, hsa-miR-3157-3p, hsa-miR-4675,
hsa-miR-1238-5p, hsa-miR-519d-5p, hsa-miR-6857-3p, hsa-miR-506-3p, hsa-miR-7106-5p, hsa-miR-651-3p, hsa-miR-203a-5p, hsa-miR-4434, hsa-miR-4307, hsa-miR-4497, hsa-miR-1915-3p, hsa-miR-335-5p, hsa-miR-517a-3p, hsa-miR-4695-5p, hsa-miR-5587-5p, hsa-miR-3663-5p, hsa-miR-4524b-3p, hsa-miR-4715-5p, hsa-miR-4295, hsa-miR-5007-5p, hsa-miR-649, hsa-miR-6788-5p, hsa-miR-197-3p, hsa-miR-4667-3p, hsa-miR-130a-3p,
hsa-miR-4649-3p, hsa-miR-4756-3p, hsa-miR-502-3p, hsa-miR-129-5p, hsa-miR-4739, hsa-miR-4447, hsa-miR-29b-1-5p, hsa-miR-548aa, hsa-miR-6128, hsa-miR-6780a-5p, hsa-miR-6860, hsa-miR-3199, hsa-miR-1908-5p, hsa-miR-567, hsa-miR-127-5p, hsa-miR-3155a, hsa-miR-199a-5p, hsa-miR-302c-5p, hsa-miR-4740-5p, hsa-miR-6793-3p, hsa-miR-3154, hsa-miR-6862-3p, hsa-miR-324-3p, hsa-miR-6750-5p, hsa-miR-5011-5p,
hsa-miR-7111-5p, hsa-miR-4322, hsa-miR-6727-3p, hsa-miR-323a-3p, hsa-miR-4677-5p, hsa-miR-887-5p, hsa-miR-936, hsa-miR-1178-3p, hsa-miR-34a-5p, hsa-miR-2467-3p, hsa-miR-6802-5p, hsa-miR-4463, hsa-miR-183-5p, hsa-miR-331-3p, hsa-miR-296-3p, hsa-miR-4441, hsa-miR-6792-3p, hsa-miR-1237-5p, hsa-let-7d-5p, hsa-miR-194-5p, hsa-miR-545-3p, hsa-miR-3677-5p, hsa-miR-101-3p, hsa-miR-548g-5p, hsa-miR-557,
hsa-miR-1273h-5p, hsa-miR-4684-5p, hsa-miR-6790-5p, hsa-miR-3919, hsa-miR-4784, hsa-miR-500a-5p, hsa-miR-5189-5p, hsa-miR-5187-3p, hsa-miR-548q, hsa-miR-4527, hsa-miR-6806-5p, hsa-miR-6766-5p, hsa-miR-548c-3p, hsa-miR-6842-3p, hsa-miR-376c-3p, hsa-miR-548bb-3p, hsa-miR-7153-5p, hsa-miR-7150, hsa-miR-186-5p, hsa-miR-6881-3p, hsa-miR-449c-5p, hsa-miR-483-3p, hsa-miR-9-5p, hsa-miR-4480, hsa-miR-8085,
hsa-miR-139-3p, hsa-miR-217-5p, hsa-miR-7108-3p, hsa-miR-4699-3p, hsa-miR-7156-5p, hsa-miR-3616-5p, hsa-miR-4513, hsa-miR-1468-3p, hsa-miR-615-3p, hsa-miR-583, hsa-miR-548ao-5p, hsa-miR-5698, hsa-miR-6877-3p, hsa-miR-6858-5p, hsa-miR-520a-5p, hsa-miR-3688-5p, hsa-miR-500a-3p, hsa-miR-4478, hsa-miR-1299, hsa-miR-1303, hsa-miR-199b-3p, hsa-miR-6893-5p, hsa-miR-27a-3p, hsa-miR-4297, hsa-miR-3179,
hsa-miR-210-3p, hsa-miR-30b-3p, hsa-miR-3663-3p, hsa-miR-3127-3p, hsa-miR-4679, hsa-miR-3163, hsa-miR-1245b-3p, hsa-miR-378a-3p, hsa-miR-5000-5p, hsa-miR-6728-3p, hsa-miR-4673, hsa-miR-98-5p, hsa-let-7g-3p, hsa-miR-330-3p, hsa-miR-4796-3p, hsa-miR-222-3p, hsa-miR-6779-5p, hsa-miR-7974, hsa-miR-5585-5p, hsa-miR-4716-5p, hsa-miR-204-5p, hsa-miR-23b-3p, hsa-miR-3646, hsa-miR-153-5p, hsa-miR-126-3p,
hsa-miR-4781-5p, hsa-miR-4289, hsa-miR-4761-3p, hsa-miR-582-3p, hsa-miR-6842-5p, hsa-miR-6846-5p, hsa-miR-6732-3p, hsa-miR-4524b-5p, hsa-miR-455-3p, hsa-miR-3650, hsa-miR-6086, hsa-miR-711, hsa-miR-6848-3p, hsa-miR-4768-3p, hsa-miR-6749-3p, hsa-miR-503-5p, hsa-miR-4650-5p, hsa-miR-196a-5p, hsa-miR-6814-5p, hsa-miR-519e-5p, hsa-let-7a-5p, hsa-miR-24-3p, hsa-miR-6875-5p, hsa-miR-4421, hsa-miR-6778-3p,
hsa-miR-4476, hsa-miR-4457, hsa-miR-337-3p, hsa-miR-4706, hsa-miR-562, hsa-miR-150-5p, hsa-miR-3667-5p, hsa-miR-4514, hsa-miR-93-5p, hsa-miR-4279, hsa-miR-1180-3p, hsa-miR-34b-3p, hsa-miR-7977, hsa-miR-6792-5p, hsa-miR-1226-5p, hsa-miR-376a-3p, hsa-miR-4436b-3p

microRNA set: growth cone (GO:0030426)
